Organism: Mus musculus
Source: miEAA, KEGG mature

microRNAs (105):
- mmu-miR-1187
- mmu-miR-541-5p
- mmu-miR-3960
- mmu-miR-741-3p
- mmu-miR-425-5p
- mmu-miR-466k
- mmu-miR-181a-5p
- mmu-miR-717
- mmu-miR-677-5p
- mmu-miR-467f
- mmu-miR-323-3p
- mmu-miR-466p-5p
- mmu-miR-1198-5p
- mmu-miR-3473d
- mmu-miR-706
- mmu-miR-362-5p
- mmu-miR-129-2-3p
- mmu-miR-511-5p
- mmu-miR-669e-5p
- mmu-miR-7a-5p
- mmu-miR-140-5p
- mmu-miR-26a-5p
- mmu-miR-1195
- mmu-miR-10a-3p
- mmu-miR-466a-5p
- mmu-miR-3074-2-3p
- mmu-miR-511-3p
- mmu-miR-105
- mmu-miR-582-5p
- mmu-let-7b-5p
- mmu-miR-344d-3p
- mmu-miR-17-5p
- mmu-miR-148a-3p
- mmu-miR-1199-5p
- mmu-miR-146a-5p
- mmu-miR-27a-5p
- mmu-miR-335-3p
- mmu-miR-15a-5p
- mmu-miR-129-5p
- mmu-miR-33-5p
- mmu-miR-1927
- mmu-miR-297b-5p
- mmu-miR-3064-5p
- mmu-miR-133a-3p
- mmu-miR-574-5p
- mmu-miR-532-5p
- mmu-miR-499-5p
- mmu-miR-374c-5p
- mmu-miR-1960
- mmu-miR-1192
- mmu-miR-466f-3p
- mmu-miR-134-5p
- mmu-miR-136-5p
- mmu-miR-3078-5p
- mmu-miR-674-5p
- mmu-miR-124-3p
- mmu-miR-1954
- mmu-miR-451a
- mmu-miR-466e-5p
- mmu-miR-3097-3p
- mmu-miR-669c-3p
- mmu-miR-466l-5p
- mmu-miR-1a-3p
- mmu-miR-7b-5p
- mmu-miR-879-3p
- mmu-miR-380-3p
- mmu-miR-324-3p
- mmu-miR-669g
- mmu-miR-340-5p
- mmu-miR-694
- mmu-miR-3089-5p
- mmu-miR-3470a
- mmu-miR-9-5p
- mmu-miR-3085-3p
- mmu-miR-153-3p
- mmu-miR-466q
- mmu-miR-24-3p
- mmu-miR-742-3p
- mmu-miR-3087-3p
- mmu-miR-495-3p
- mmu-miR-760-5p
- mmu-miR-152-3p
- mmu-miR-669b-5p
- mmu-miR-466i-5p
- mmu-miR-3065-5p
- mmu-miR-34b-5p
- mmu-miR-362-3p
- mmu-miR-431-5p
- mmu-miR-297a-5p
- mmu-miR-182-5p
- mmu-miR-30e-5p
- mmu-miR-19b-3p
- mmu-miR-1933-3p
- mmu-miR-329-3p
- mmu-miR-129-1-3p
- mmu-miR-466d-5p
- mmu-miR-148b-3p
- mmu-miR-207
- mmu-miR-410-3p
- mmu-miR-190a-5p
- mmu-miR-301b-3p
- mmu-miR-488-3p
- mmu-miR-297c-5p
- mmu-miR-344e-3p
- mmu-miR-466i-3p

microRNA set: Renin secretion
